Aminopeptidase N (ANPEP)
Therapeutic Target Database, clinical trial target

Gene: ANPEP
Synonyms: Myeloid plasma membrane glycoprotein CD13; Microsomal aminopeptidase; HAPN; Gp150; Aminopeptidase M; Alanyl aminopeptidase; ANPEP
Class: Peptidase
EC number: EC 3.4.11.2
Function: Broad specificity aminopeptidase. Plays a role in the final digestion of peptides generated from hydrolysis of proteins by gastric and pancreatic proteases. May play a critical role in the pathogenesis of cholesterol gallstone disease. May be involved in the metabolism of regulatory peptides of diverse cell types, responsible for the processing of peptide hormones, such as angiotensin III and IV, neuropeptides, and chemokines. Found to cleave antigen peptides bound to major histocompatibility complex class II molecules of presenting cells and to degrade neurotransmitters at synaptic junctions. Is also implicated as a regulator of IL-8 bioavailability in the endometrium, and therefore may contribute to the regulation of angiogenesis. Is used as a marker for acute myeloid leukemia and plays a role in tumor invasion. In case of human coronavirus 229E (HCoV-229E) infection, serves as receptor for HCoV-229E spike glycoprotein. Mediates as well human cytomegalovirus (HCMV) infection.

Drugs by highest clinical status
Phase 2: IP10 C8 (modulator)
Investigative: (1-Amino-3-phenyl-propyl)-phosphinic acid (inhibitor); N1-(3,3-diphenylpropyl)-N3-hydroxymalonamide (inhibitor); N1-(4-chlorobenzyl)-2-benzyl-N3-hydroxymalonamide (inhibitor); N1,2-dibenzyl-N3-hydroxy-N1-phenethylmalonamide (inhibitor); 1-aminohexylphosphonic acid (inhibitor); (S)-2-Amino-3-phenyl-propane-1-thiol (inhibitor); (Amino-phenyl-methyl)-phosphinic acid (inhibitor); 1-aminohexylphosphonic acid monophenyl ester (inhibitor); 1-aminobutylphosphonic acid (inhibitor); N-Hydroxy-2-(naphthalen-2-ylsulfanyl)-acetamide (inhibitor); (1-Amino-ethyl)-phosphinic acid (inhibitor); N1-benzyl-N3-hydroxy-2-isobutylmalonamide (inhibitor); (S)-2-Amino-2-phenyl-ethanethiol (inhibitor); 2-benzyl-N1-hydroxy-N3-phenethylmalonamide (inhibitor); (S)-2-Amino-4-phenyl-butane-1-thiol (inhibitor); (1-Amino-3-methylsulfanyl-propyl)-phosphinic acid (inhibitor); 2-Cinnamamido-N1-hydroxy-N4-pentylsuccinamide (inhibitor); N1-hydroxy-2-isobutyl-N3-phenethylmalonamide (inhibitor); (S)-2-Amino-4-methylsulfanyl-butane-1-thiol (inhibitor); PMID23428964CI3 (inhibitor); N4-Butyl-2-cinnamamido-N1-hydroxysuccinamide (inhibitor); N-biphenyl-3-ylmethyl-N'-hydroxy-malonamide (inhibitor); N1-(4-fluorobenzyl)-2-benzyl-N3-hydroxymalonamide (inhibitor); Angiotensin IV (inhibitor); (1-Amino-3-methyl-butyl)-phosphinic acid (inhibitor); N1-(4-chlorobenzyl)-2-amino-N3-hydroxymalonamide (inhibitor); (1-Amino-2-phenyl-ethyl)-phosphinic acid (inhibitor); (S)-2-Amino-4-methyl-pentane-1-thiol (inhibitor); (S)-2-Amino-propane-1-thiol (inhibitor); 1-aminopentylphosphonic acid monophenyl ester (inhibitor); 2-Cinnamamido-N4-hexyl-N1-hydroxysuccinamide (inhibitor); N1-(3-phenoxybenzyl)-N3-hydroxymalonamide (inhibitor); 2-benzyl-N1-hydroxy-N3-(3-phenylpropyl)malonamide (inhibitor); 2-benzyl-N1-hydroxy-N3-(4-phenylbutyl)malonamide (inhibitor); N1,2-dibenzyl-N3-hydroxymalonamide (inhibitor); 2-amino-N1-benzyl-N3-hydroxymalonamide (inhibitor); 2-Cinnamamido-N1-hydroxy-N4-octylsuccinamide (inhibitor); KELATORPHAN (inhibitor); [(125)I] RB129 (inhibitor)
